PMC5364060-NIHMS808256-supplement-supp table1.xlsx-LG1 Pathways Down - Genes-Protein Secretion
Homo sapiens, Enrichr library Rummagene signatures

Study: PMC5364060
Set type: gene sets mined from supplementary tables of open-access papers
Resource: https://rummagene.com/

Labelled down (43):
ADAM10 ANP32E AP1G1 AP2B1 AP2M1 AP2S1 AP3B1 ARF1 ARFGAP3 ARFGEF2 ARFIP1 ATP1A1 ATP6V1H ATP7A CAV2 CLTA CLTC COPE CTSC DOP1A GBF1 GLA GNAS GOLGA4 GOSR2
ICA1 IGF2R KIF1B KRT18 MAPK1 OCRL RAB14 RAB5A RER1 RPS6KA3 SCAMP3 SEC31A SNAP23 STAM STX16 TOM1L1 TPD52 TSPAN8
